Organism: Homo sapiens
Source: DisGeNET, all sources
Class: Disease or Syndrome

Score below 0.1, mostly text-mined (14):
- IFNA2 (interferon alpha 2)
- IL10 (interleukin 10)
- CRP (C-reactive protein)
- HLA-B (major histocompatibility complex, class I, B)
- HSPA4 (heat shock protein family A (Hsp70) member 4)
- IFNA1 (interferon alpha 1)
- IFNA13 (interferon alpha 13)
- IFNG (interferon gamma)
- CXCL8 (C-X-C motif chemokine ligand 8)
- IL12RB2 (interleukin 12 receptor subunit beta 2)
- IL18 (interleukin 18)
- TNF (tumor necrosis factor)
- VEGFA (vascular endothelial growth factor A)
- IL23R (interleukin 23 receptor)

Disease: Behcet's uveitis
UMLS: C3160901
